Organism: Homo sapiens
Source: Harmonizome dataset HMDB Metabolites of Enzymes
Set type: metabolite
Association: protein-metabolite associations by manual literature curation
Measurement: association by literature curation

Genes (41):
B3GALT5, B3GNT5, B4GALNT1, CD1A, CD1B, CD1C, CD1D, CD1E, CPTP, GBA2, GBGT1, GLTP, GLTPD2, GM2A, GPAA1, LBP, NPC2, PIGA, PIGB, PIGC, PIGF, PIGG, PIGH, PIGK, PIGL,
PIGM, PIGN, PIGO, PIGP, PIGQ, PIGS, PIGT, PIGU, PIGV, PIGW, PIGX, PIGY, PIGZ, PLEKHA8, PLEKHA8P1, ST8SIA1

Gene set: Ganglioside GD3 (d18:1/12:0)
Link: http://www.hmdb.ca/metabolites/HMDB04911
